Relations of Homo sapiens MIR614 in curated interaction databases, through Pathway Commons

MIR614 interacts with TRIM25 (BioGRID) [PMID 29117863].